Organism: Drosophila melanogaster
Source: Gene Ontology annotations
Aspect: biological process
Evidence codes: IDA direct assay; IMP mutant phenotype

Genes annotated directly (5):
- Sik3 (Salt-inducible kinase 3): involved in, IMP PMID:27806374
- Ih (I[[h]] channel): involved in, IMP PMID:22314484
- Hk (Hyperkinetic): involved in, IDA PMID:20429945
- Nipped-B (Nipped-B): involved in, IMP PMID:26544867
- Fmr1 (Fragile X messenger ribonucleoprotein 1): involved in, IMP PMID:19228950

GO term: circadian sleep/wake cycle, sleep
The part of the circadian sleep/wake cycle where the organism is asleep.
Identifier: GO:0050802
Parent terms: is a circadian sleep/wake cycle process; is a sleep
